Disease: Pick's disease
Species: Mus musculus
Database: Alliance of Genome Resources disease annotations
Description: A frontotemporal dementia that is characterized by a spectrum of neuropsychiatric symptoms ranging from those that affect the patient's personality to those that cause a decline in cognitive function.
Identifier: DOID:11870
Synonyms: circumscribed lobar atrophy of the brain; circumscribed lobar brain atrophy; dementia in Pick's disease; dementia with lobar atrophy and neuronal cytoplasmic inclusions; Lobar Atrophy (Brain); Lobar Atrophy Of Brain
Parent terms: is a frontotemporal dementia
Evidence codes: IEA electronic annotation

Associated genes (18):
- Atf2 (activating transcription factor 2): marker via orthology, IEA based on ATF2 (Hsa)
- Creb1 (cAMP responsive element binding protein 1): marker via orthology, IEA based on CREB1 (Hsa)
- Fos (Fos proto-oncogene, AP-1 transcription factor subunit): marker via orthology, IEA based on FOS (Hsa)
- Hnmt (histamine N-methyltransferase): marker via orthology, IEA based on HNMT (Hsa)
- Map2k6 (mitogen-activated protein kinase kinase 6): implicated via orthology, IEA based on MAP2K6 (Hsa)
- Mapt (microtubule-associated protein tau): implicated via orthology, IEA based on MAPT (Hsa), tau (Dme)
- Psen1 (presenilin 1): implicated via orthology, IEA based on PSEN1 (Hsa)
- Snca (synuclein, alpha): marker via orthology, IEA based on SNCA (Hsa)
- Sncb (synuclein, beta): marker via orthology, IEA based on SNCB (Hsa)
- Tardbp (TAR DNA binding protein): marker via orthology, IEA based on TARDBP (Hsa)
- Tubb1 (tubulin, beta 1 class VI): implicated via orthology, IEA based on TUB2 (Sce)
- Tubb2a (tubulin, beta 2A class IIA): implicated via orthology, IEA based on TUB2 (Sce)
- Tubb2b (tubulin, beta 2B class IIB): implicated via orthology, IEA based on TUB2 (Sce)
- Tubb3 (tubulin, beta 3 class III): implicated via orthology, IEA based on TUB2 (Sce)
- Tubb4a (tubulin, beta 4A class IVA): implicated via orthology, IEA based on TUB2 (Sce)
- Tubb4b (tubulin, beta 4B class IVB): implicated via orthology, IEA based on TUB2 (Sce)
- Tubb5 (tubulin, beta 5 class I): implicated via orthology, IEA based on TUB2 (Sce)
- Tubb6 (tubulin, beta 6 class V): implicated via orthology, IEA based on TUB2 (Sce)
